PMC3629228 F2
Homo sapiens, Enrichr library PFOCR Pathways 2023

Study: PMC3629228
Set type: genes read from a pathway figure of a published paper
Resource: https://pfocr.wikipathways.org/

Genes (15):
- PERP (p53 apoptosis effector related to PMP22)
- NODAL (nodal growth differentiation factor)
- IFNG (interferon gamma)
- SMAD4 (SMAD family member 4)
- TSC2 (TSC complex subunit 2)
- DAXX (death domain associated protein)
- PTEN (phosphatase and tensin homolog)
- FST (follistatin)
- CDK2 (cyclin dependent kinase 2)
- ATR (ATR checkpoint kinase)
- ATM (ATM serine/threonine kinase)
- MYC (MYC proto-oncogene, bHLH transcription factor)
- THBS1 (thrombospondin 1)
- CASP3 (caspase 3)
- BMPR2 (bone morphogenetic protein receptor type 2)
